Gene set: definitive erythrocyte differentiation
Species: Danio rerio
Database: FishEnrichr library Phenotype GeneRIF Predicted zscore
Set type: genes predicted for the term from their co-expression with genes already linked to it

Genes (60):
myh9a, fli1, creb3l2, msna, cebp1, fgf10a, capzb, krit1, vclb, mpx, csrnp1a, mmp25b, furina, naca, rps19, npsn, ak2, cdk4, slc17a8, pak2a, tbx2b, zeb2a, aldh8a1, otol1a, akt2,
ilk, tmc2a, rbm24a, vegfc, cfl1l, col18a1a, zfpm1, vdac2, itga2b, myh11a, cct2, ybx1, rpl5a, rab1ab, znf503, plod1a, rpl3, rpl36, rpl22, cnn2, cap1, myb, anxa4, enc3, fam53b,
dtnba, s100s, pcsk5a, apln, tal1, rpl22l1, cbfb, nme2b.1, dysf, iars1
